Curated Gene Ontology annotations of one organism
Evidence codes: IDA direct assay; IMP mutant phenotype

lactone biosynthetic process (biological process, GO:1901336)
- vanI (Acyl-homoserine-lactone synthase): involved in, IMP PMID:9139920
- vanR (Transcriptional activator protein VanR): involved in, IMP PMID:9139920

positive regulation of gene expression (biological process, GO:0010628)
- flaB (Flagellin B): involved in, IDA (has input UniProtKB:Q98TQ2; has input UniProtKB:Q7SX73; has input UniProtKB:W6RYS0; has input UniProtKB:A0A060WUE4; has input UniProtKB:A0A060WT98) PMID:26363237

positive regulation of interleukin-8 production (biological process, GO:0032757)
- flaB: involved in, IDA (has input UniProtKB:Q98TQ2; has input UniProtKB:Q7SX73; has input UniProtKB:W6RYS0; has input UniProtKB:A0A060WUE4; has input UniProtKB:A0A060WT98) PMID:26363237

Organism: Vibrio anguillarum
